DGIdb Drug Targets 2026
Organism: Homo sapiens
Source: Harmonizome
Sets of proteins targeted by drugs by data aggregation

## ALLITRIDIN
Genes: KAT2A, HPGD, ALDH1A1, VDR

## ENCLOMIPHENE
Genes: PPARD, GLP1R, ESR1, ATXN2, KDM4A

## BATOPROTAFIB
Genes: PTPN11, ROS1, ALK

## AZD7624
Genes: AHSA1, MAPK14

## 2-PHENYLPHENOL
Genes: RXRA, PPARG, ALDH1A1, HSD17B10, NFE2L2

## KIN-3248
Genes: FGFR2, FGFR3

## MEPINDOLOL
Genes: ADRB3, ADRB1, ADRB2

## LEVOBUNOLOL HYDROCHLORIDE
Genes: ADRB1, ADRB2

## OCTYL_GALLATE
Genes: PPARD, AR

## PEFCALCITOL
Genes: ALDH7A1, VDR

## LAWSONE
1,4-Naphthoquinone carrying a hydroxy function at C-2. It is obtained from the leaves of Lawsonia inermis. (Chemical Entities of Biological Interest Ontology, CHEBI_44401)
Genes: USP1, ALDH1A1, VDR

## GUANABENZ
Genes: ADRA2A, TAAR1, ADRA2B, ADRA2C

## BENZOFURAN
Genes: AHR, NFE2L2, AR

## VALSARTAN
Genes: AGT, AGTR1

## BENAZEPRIL
A benzazepine that has formula C24H28N2O5. (Chemical Entities of Biological Interest Ontology, CHEBI_3011)
Genes: SPTA1, PRCP, AGT, ACE, AGTR1

## RHODOMYRTOXIN B
Genes: ALOX15B, TP53

## PROCARBAZINE
Genes: EPM2AIP1, ALOX15, CYP1A2

## ALECTINIB HYDROCHLORIDE
Genes: EML4, RET, ALK

## SARALASIN
Genes: AGTR2, AGTR1

## MRS1132
Genes: ADORA2A

## AVUTOMETINIB AND DEFACTINIB
Genes: KRAS

## UMBRALISIB TOSYLATE
Genes: CSNK1E, ABL1, PIK3CD

## FMK
Genes: RPS6KA3

## DOCUSATE
Genes: USP1, VDR

## VK5211
Genes: AR

## ERGOT ALKALOIDS
Genes: DBH, COMT, BDNF, OPRM1, HTR2A, DRD2

## AZ20
Genes: ATRX, ATR

## DICLOFENAC POTASSIUM
Genes: PTGS1, PTGS2

## PLB1003
Genes: EML4, ALK

## MK-5046
Genes: NMBR, BRS3, GRPR

